microRNA set: Wrn
Species: Mus musculus
Database: miEAA, miRTarBase mature

microRNAs (12):
mmu-miR-452-3p, mmu-miR-466i-5p, mmu-miR-466d-5p, mmu-miR-871-5p, mmu-miR-669m-5p, mmu-miR-466m-5p, mmu-miR-466k, mmu-miR-466n-5p, mmu-miR-5104, mmu-miR-466j, mmu-miR-466l-5p, mmu-miR-466h-5p
